Kinase: TLK2 (tousled like kinase 2)
Organism: Homo sapiens
Source: KEA3, HIPPIE library
Content: binding partners from HIPPIE

Interacting proteins (31):
AMOTL1, ASF1A, ASF1B, AURKA, CABIN1, CDADC1, COBLL1, DYNLL1, DYNLL2, EID3, ELAVL1, ESR2, FEZ1, FEZ2, IFFO1, IL36A, IRF4, IRF7, LHX6, MBP, NFATC2, NTRK1, RFPL3, RPS27A, SCML1,
STK24, TLK1, TLK2, XPO1, XPO7, YWHAZ
